Organism: Homo sapiens
Source: DISEASES (Jensen lab), experiments channel; confidence from 1 to 5

Genes annotated directly: confidence 1, TIGA (118):
RAB1B, DGLUCY, CDKN2B, CNIH2, PBXIP1, FAM218A, BRCA2, DCST1, RUNDC1, MTAP, C12orf43, TTC28, PYGO2, CKS1B, ZBTB7B, SRARP, CLCNKA, NPAS4, VAMP8, TMEM150A, IFI35, ASIP, KLC2, GNL2, SH3PXD2A,
TET2, RIN1, BCL2L11, STN1, APELA, ARHGEF5, BRCA1, HSPB7, AASS, RALY, SNIP1, GGCX, PTPRZ1, LENEP, LAMA3, CCDC88C, TMEM192, FRY, FLAD1, TRIM60, SPPL3, INCENP, CD248, PACS1, CLCNKB,
RPL27, VAT1, ACOXL, GATAD2A, SLC29A2, NOBOX, BRMS1, RNF181, AHCY, TRIM75, COL17A1, DNALI1, AARSD1, NDUFA13, DNAJC1, PMVK, SLC10A5, TPCN2, OR2A1, TMEM151A, SCGB2A1, YIF1A, LRRC37A2, EPHA10, MAU2,
ZBTB17, SFTPB, CDKN2A, N4BP2L1, WNT3, SNX16, HNF1A, GPR68, TPK1, VAMP5, MYC, RND2, RSPO1, ZFAND1, SPEN, MAT2A, OASL, B4GAT1, SCGB1D1, DCST2, EFNA4, NSF, CHMP4C, SUGP1, FAM131C,
CDCA8, ADAM15, TSSK6, WAC, PTGES3L-AARSD1, SHC1, ARL17A, EFNA3, AIRIM, N4BP2L2, PTGES3L, TRIM61, EIF2S2, USP39, ZAR1L, C2orf68, SLK, IMPA1

Genes annotated directly: confidence 2, TIGA (44):
- HLF (HLF transcription factor, PAR bZIP family member)
- ANO8 (anoctamin 8)
- NACA2 (nascent polypeptide associated complex subunit alpha 2)
- HOXD11 (homeobox D11)
- EVX2 (even-skipped homeobox 2)
- HNF1B (HNF1 homeobox B)
- SLC6A19 (solute carrier family 6 member 19)
- USHBP1 (USH1 protein network component harmonin binding protein 1)
- HOXD4 (homeobox D4)
- HOXD10 (homeobox D10)
- PLVAP (plasmalemma vesicle associated protein)
- DDA1 (DET1 and DDB1 associated 1)
- TERT (telomerase reverse transcriptase)
- ABHD8 (abhydrolase domain containing 8)
- SLC6A18 (solute carrier family 6 member 18)
- ARHGAP27 (Rho GTPase activating protein 27)
- MTX2 (metaxin 2)
- COX11 (cytochrome c oxidase copper chaperone COX11)
- HOXD9 (homeobox D9)
- BNC2 (basonuclin zinc finger protein 2)
- TIPARP (TCDD inducible poly(ADP-ribose) polymerase)
- HOXD12 (homeobox D12)
- MRPL34 (mitochondrial ribosomal protein L34)
- GTPBP3 (GTP binding protein 3, mitochondrial)
- PLEKHM1 (pleckstrin homology and RUN domain containing M1)
- MLLT10 (MLLT10 histone lysine methyltransferase DOT1L cofactor)
- MYO9B (myosin IXB)
- HOXD13 (homeobox D13)
- INTS2 (integrator complex subunit 2)
- NR2F6 (nuclear receptor subfamily 2 group F member 6)
- STXBP4 (syntaxin binding protein 4)
- HOXD3 (homeobox D3)
- BABAM1 (BRISC and BRCA1 A complex member 1)
- HOXD1 (homeobox D1)
- SKAP1 (src kinase associated phosphoprotein 1)
- BRIP1 (BRCA1 interacting DNA helicase 1)
- DDX52 (DExD-box helicase 52)
- TAX1BP1 (Tax1 binding protein 1)
- ANKLE1 (ankyrin repeat and LEM domain containing 1)
- HOXD8 (homeobox D8)
- CLPTM1L (CLPTM1 like)
- USE1 (unconventional SNARE in the ER 1)
- OCEL1 (occludin/ELL domain containing 1)
- JAZF1 (JAZF zinc finger 1)

Further genes annotated to more specific terms (14):
- GMFG (glia maturation factor gamma)
- IFNL1 (interferon lambda 1)
- IFNL2 (interferon lambda 2)
- IFNL3 (interferon lambda 3)
- IL1RN (interleukin 1 receptor antagonist)
- LRFN1 (leucine rich repeat and fibronectin type III domain containing 1)
- MAST4 (microtubule associated serine/threonine kinase family member 4)
- MRPS22 (mitochondrial ribosomal protein S22)
- NCCRP1 (NCCRP1, F-box associated domain containing)
- PAK4 (p21 (RAC1) activated kinase 4)
- PAX8 (paired box 8)
- PRR23C (proline rich 23C)
- PSD4 (pleckstrin and Sec7 domain containing 4)
- SYCN (syncollin)

Term: ovarian carcinoma
An ovarian cancer that has material basis in epithelial tissue and is located in the ovary.
Identifier: DOID:4001
Parent terms: is a malignant ovarian surface epithelial-stromal neoplasm; is a carcinoma
Child terms with annotated genes: ovary adenocarcinoma (36)
